Abnormal ciliary motility
Homo sapiens, Human Phenotype Ontology gene annotations

Any anomaly of the normal motility of motile cilia. Evaluation of ciliary beat frequency and ciliary beat pattern requires high-speed videomicroscopy of freshly obtained ciliary biopsies that are maintained in culture media under controlled conditions.

Identifier: HP:0012262
Parent terms: is a Abnormal respiratory motile cilium physiology
Child terms with annotated genes: Immotile cilia (13); Ciliary dyskinesia (32)

Genes with this phenotype in their diseases (4):
- CCDC39 (coiled-coil domain 39 molecular ruler complex subunit): primary ciliary dyskinesia 14 (OMIM:613807)
- DNAH11 (dynein axonemal heavy chain 11): primary ciliary dyskinesia 7 (OMIM:611884, 4/4)
- DNAL1 (dynein axonemal light chain 1): primary ciliary dyskinesia 16 (OMIM:614017, 3/3)
- NME8 (NME/NM23 family member 8): primary ciliary dyskinesia 6 (OMIM:610852)

Further genes annotated to more specific terms (30):
CCDC40, CCNO, CFAP298, CFAP300, CFAP74, DNAAF1, DNAAF11, DNAAF19, DNAAF2, DNAAF3, DNAAF4, DNAAF5, DNAH5, DNAI1, DNAI2, DRC1, DRC2, DRC4, HYDIN, ODAD1, ODAD2, ODAD3, RSPH1, RSPH3, RSPH4A,
RSPH9, SPAG1, STK36, TTC12, ZMYND10
